histone pre-mRNA DCP binding
Homo sapiens, Gene Ontology annotations

Binding to the downstream cleavage product (DCP) generated by histone pre-mRNA 3'-end processing.

Identifier: GO:0071208
Parent terms: is a RNA binding
Aspect: molecular function
Evidence codes: IBA biological aspect of ancestor; IEA electronic annotation; ISS sequence or structural similarity

Genes annotated directly (4):
- SNRPD3 (small nuclear ribonucleoprotein D3 polypeptide): enables, ISS; IEA
- SLBP (stem-loop histone mRNA binding protein): enables, ISS
- SNRPB (small nuclear ribonucleoprotein polypeptides B and B1): enables, IEA
- LSM10 (LSM10, U7 small nuclear RNA associated): enables, ISS; IBA; IEA
